Organism: Homo sapiens
Source: DisGeNET, curated associations
Class: Congenital Abnormality

Associated genes (9):
- PAX6 (paired box 6): score 0.75; CTD, GENOMICS_ENGLAND, UNIPROT; 3 papers
- SALL2 (spalt like transcription factor 2): score 0.42; CTD; 0 papers
- ACTG1 (actin gamma 1): score 0.41; CTD; 1 papers
- WDR37 (WD repeat domain 37): score 0.40; GENOMICS_ENGLAND; 1 papers
- ACTB (actin beta): score 0.31; CTD; 1 papers
- RARA (retinoic acid receptor alpha): score 0.31; GENOMICS_ENGLAND; 1 papers
- ALDH7A1 (aldehyde dehydrogenase 7 family member A1): score 0.30; CTD; 1 papers
- LAMB1 (laminin subunit beta 1): score 0.30; CTD; 1 papers
- SLBP (stem-loop histone mRNA binding protein): score 0.30; CTD; 1 papers

Disease: Congenital ocular coloboma (disorder)
UMLS: C0009363
